hsa-miR-200a-3p
Homo sapiens, ENCORI (starBase), predicted sites supported by Argonaute CLIP-seq

Targets (1955):
CNOT7, CCDC47, TMEM170B, RAP2A, VDAC3, BTG2, ATP8B1, BRWD1, NF1, GXYLT1, NOLC1, SLC38A2, CDC27, RBM38, GPR180, PPP1R12B, MFN1, LRATD1, ZMAT3, ZNF680, RERE, STXBP5, MAFG, SRM, TCERG1,
AC073508.2, OSBPL3, KIF3C, ZMYM3, FBXO7, RANBP6, SERPINE2, DNAJC8, PUM2, PCDH9, OCRL, PPP2R5E, NMNAT1, TSPAN13, CNR1, USP42, DCTN5, FST, PEG3, MEGF10, FAM168B, PIKFYVE, GPCPD1, H1-0, POP5,
ANO6, SLC29A3, SCD5, POLDIP3, UBXN2B, TIMM17A, SMIM13, SFPQ, ZNF678, NECAP1, MRTFB, EIF2AK2, ABCE1, RASA1, DCP2, IFNAR1, GPX8, BCAT1, TYMS, SRPX, GPSM2, BAK1, GLCCI1, IREB2, TAOK1,
SSR1, DIDO1, GPRC5A, BLCAP, RNF149, ADAMTS9, MAN1A2, TNFRSF10B, SELENOT, PRKAA2, CREBZF, FOXJ3, ATM, POLR2C, ABLIM1, GPI, HNRNPD, TRAPPC8, FAM91A1, PPP1CB, RBM3, B3GALNT1, SIX4, SNRPD1, WDR82,
ACBD5, LMO4, RAB3D, NDFIP2, EPHA7, NFIX, TNS3, TAB2, PLPP5, GATA3, SEC23A, LHFPL2, PSMD11, MALT1, PPP2R5C, CTDSP2, ADNP2, LMAN1, DSEL, ELAVL1, DDIT4, ENO2, DOCK1, NAA50, HIVEP2,
TMEM109, ARHGEF11, TEAD1, SMAD5, DENND11, COPS8, GNAI1, SUMF2, MXD4, PDE4DIP, NEXN, LDHA, CGNL1, CEP350, HOXB8, PAK1, NUP43, HOOK3, AC015813.2, CCDC80, SRSF1, TRPS1, CNPY3, CYRIA, EZH1,
CGGBP1, BAHD1, PHF13, CHP1, FRY, UBE2G1, GRAMD4, PPP2R2A, RNF169, NFIA, PPM1L, OAZ2, TAF5L, ATP5MG, BIN1, ACTMAP, SIAH1, CADM2, KALRN, PHTF2, RBM22, MERTK, RTTN, PLAGL2, JUN,
PSMD5, NAB1, GLE1, TRAPPC12, WDR33, DKK3, ACOX1, SHISA5, FYTTD1, TMT1A, ELL2, RABGEF1, CSNK2A1, DAPK1, SUMO1, IER3IP1, ZBTB34, PANK3, SBDS, TEX261, NIPAL3, MTTP, SRCAP, ZNF212, PXK,
VCL, GPR107, NUDT3, BRD3, DIPK2A, NDUFB5, KIAA1958, NR4A2, LEPROTL1, MOSPD2, TMED9, C11orf58, TMX3, AMMECR1L, ANP32E, PPP1R15B, NUCKS1, CPSF2, AL096711.2, RNF13, ADCY9, SLC38A1, PKNOX1, TLE5, CCND1,
NRP1, SIRT1, SEC24A, PCYT1A, AC068946.2, MYH10, PAIP2, SLC25A36, RAB14, AC068547.1, LIFR, SKA2, PLXNA2, SECISBP2L, KRAS, FRMD6, FNDC3A, DLC1, MSI2, DPAGT1, ATP2B2, RFC5, MAT2A, SATB1, TBC1D5,
MBNL3, SCAF8, CAST, PCGF5, H2AZ1, CNOT8, SSH2, ALG8, ZFHX3, TRAF6, PTBP1, ONECUT2, FKBP5, SOCS5, MAPK14, NXPH1, BTBD1, RAB10, ESRRG, PEA15, SPTSSA, FYRD1, RLIM, PTGIS, KLF5,
TMEM64, ZNF711, HSPA4L, HSP90AB1, MAP2K7, CDK17, PNRC2, LATS1, PHB2, INTS2, RESF1, CHD7, ST3GAL2, STAG2, TTC3, SEPTIN2, NRIP1, UPF2, TTR, ABCA1, TMEM43, TMEFF1, ACTA1, KDELR1, INSIG2,
AGRN, KLHL5, UBR3, PGR, TSC1, CASP2, ACSL1, VCPIP1, DIP2B, SLC30A7, PAK2, ZNF740, CAMSAP2, PRRC2C, ENTPD4, TPBG, ZNF281, TAF8, KMT2D, GJC1, ATP6V1B2, SREK1IP1, LARP1, ZDHHC21, TNKS2,
DDX17, COPZ1, SLC2A13, WIPF1, AKAP1, APAF1, SLC1A3, RRP15, CUL3, NFKBIA, MCL1, SEC23IP, THAP5, EDN1, AQP4, NIPBL, NRCAM, ZNF302, HNRNPU, BCLAF3, COMMD6, CCNG1, NUP98, C21orf91, TBC1D9B,
LIX1, CD36, RNF135, GLI2, SCRN3, STX6, INO80D, CHD2, PRAF2, LY75-CD302, CSNK1E, KIF3A, PDPK1, CLCN3, ZNF134, SOX5, PYGO2, KATNBL1, CTDSPL2, DUSP7, AKIRIN1, ERRFI1, SLFN5, TRAM1, SPRYD4,
MTF2, SLC38A9, HMGCR, CBFB, JAZF1, VXN, BMPR2, MSL1, ACOT7, ITGA4, GNPDA1, TMEM263, TMEM38B, SLC25A40, HADHB, PLXND1, RGMB, LPIN2, DOCK4, PODXL, MAST4, ASH1L, GIGYF1, DEK, SAR1A,
WDFY3, LPGAT1, OTUD6B, MRPS16, OSTM1, AHR, TGFB2, RAB5B, NECAP2, HSPA4, IL13RA1, REEP4, UBE2A, IFNAR2, SLC35A5, HDAC2, RAD1, GOLM1, GABARAPL1, HNRNPA3, RBL2, CBX5, WARS2, PDS5B, KIDINS220,
ZCCHC3, TBP, SFT2D3, TRIM33, KLF12, OSTF1, ASPH, DCAF15, PPP6R3, RPSA, COPS3, SIX1, FAM3C, STAT5B, RAD54B, YWHAE, KDELR3, ZHX1, FNIP2, HIPK3, AFF4, CPEB3, WASHC4, ICMT, ZYG11B,
RBM28, OSGIN2, GPM6B, ANKRD17, PDHA1, ZWINT, CALML4, NEBL, SLC19A2, N4BP1, ST8SIA3, CREB3L2, SASS6, NEXMIF, PCNX4, RAP2C, ACADVL, SMAD3, CNTN1, LIMCH1, ARL6IP5, TOP1, SUB1, ADGRL2, TOMM7,
MMRN1, METTL2A, YAF2, U2AF1, MTURN, TMEM255A, RNF44, TM9SF3, TASOR, EEIG1, GLT8D1, ATXN7, ALDH5A1, TF, KPNA1, FAM107A, TRAPPC10, PROSER3, PTGER4, DUSP11, GPAM, MED6, CYLD, CREB5, AKAP11,
RIOK3, PPM1H, LFNG, ATP6V0E1, ASB6, EIF4B, SERTAD2, CCNY, CCDC117, ARMC8, SKAP2, LMBR1, TENT4B, STEAP2, TXNIP, WASF1, PRKACB, STARD4, UNKL, SCAMP1, TRNT1, RTN4, CBL, ARID5B, DCK,
ADAM23, SCARB2, BKGD, PDLIM1, MBTD1, ZNF791, CLOCK, ATG12, RRBP1, TMED7, MCM7, ZNF518B, TMED5, ATG16L1, RAB18, MORF4L1, CUX1, EXOC5, DUS4L-BCAP29, SLC25A3, LPAR3, SLC6A15, B3GLCT, ATXN1, RFK,
IGF2BP3, INA, NFAT5, ELOVL4, RBM14, NKAPD1, ODR4, CRK, AL135905.2, LMO3, H3-3B, WWTR1, TFAM, B3GNT2, PNPLA6, GRIPAP1, MIEF2, NECTIN1, TMEM123, EFNA5, UGDH, FNBP1L, AHCTF1, DOCK10, PPP1CC,
SEPTIN8, USP11, MRPL28, ELMOD2, LEMD3, TRUB1, RAB12, EXOC7, PPP3R1, NFIB, DTX3L, BCDIN3D, ERBIN, CHD6, MTSS1, ACADSB, FBXW7, GRB2, MLEC, IGF1R, FAM53C, STMN1, TRPM7, SLC5A3, FOXP2,
HSPA13, SHE, ARPC5, ARPC2, RSPRY1, TADA1, YOD1, SPRED1, SNAP23, SCN9A, PRELID3B, SEPTIN7, TOMM22, CDC25A, RDX, DIXDC1, CLIC4, KIF1A, CCNE2, CFL2, C2orf42, CEP290, WDFY1, IPO9, THOC2,
ACVR2B, TLK1, HAS2, MACC1, ZNF106, CERT1, DR1, MTMR12, GRIN2D, SLC9A6, SSR3, SAPCD2, LY75, NNT, NOL12, LONRF2, CCNT1, BHLHE40, CALD1, SRL, CDC25B, ZNF445, AFAP1, RAN, EPHA2,
E2F3, VEZT, VAMP3, LMLN, STARD3NL, RSKR, SLC16A6, USP33, METTL2B, DPYSL3, ATXN10, USPL1, PLXNA1, TSPAN4, SNAP91, SPIN4, AGPS, HIPK2, EIF2S2, NLGN4Y, CYP26B1, SLC23A2, CHCHD7, CDC14A, ECHDC1,
TNRC6B, AGFG2, MARK1, HLTF, ENSA, TM9SF4, ZNF562, TERF2IP, SIPA1L2, TICRR, NUDCD1, B3GNT5, SRP14, TOP2A, CCDC71L, TTBK2, CPEB2, SNX27, PPTC7, HDIP1, CD93, TBL1X, AP000295.1, TTF2, PI15,
APOLD1, GNS, SIN3A, RSRC2, SPDL1, PLAGL1, KCTD3, BTN2A1, YRDC, TIMCC, PTP4A1, SPOPL, ITFG1, TRIM4, ZKSCAN1, CARM1, CREB1, TRIM35, PDGFA, FBXW11, TNIK, SRP9, TMEM185B, TM2D1, MARVELD1,
UMAD1, NCBP2, NCEH1, CDC42SE1, TET1, MAP1LC3B, SLC30A10, ZDHHC5, AC244197.3, MAPK6, UCK1, LYSMD4, PROX1, PTPRU, DPY19L1, TMEM70, NOTCH3, GNPTG, TTC14, CENPQ, TRIM2, DMWD, SYS1, U2SURP, KCNRG,
KPNA3, TMPPE, GIT2, NUS1, SLC35C1, TXNRD1, DCTN6, IKZF2, LAMP2, THUMPD1, RDH11, IFFO2, MAP4K4, UBL3, LONP2, ATMIN, FCRLA, TXLNA, FBXL3, CUL4B, FAM220A, CD2AP, USP31, ASTN1, PLPP3,
NHLRC2, CHURC1, SUDS3, ITGA6, TMEM41B, BCAP29, ARHGAP1, GSE1, MARCHF7, AKTIP, AC027644.4, XPO1, SORBS1, GPR27, SEC22C, ADGRE5, RNF38, HELLS, PREPL, MIER3, GABARAPL2, EZR, KLHL31, CTDNEP1, CAMSAP1,
MTBP, TRIM11, NSD2, RAB7A, DOLPP1, TXNDC15, SNCB, ARMCX2, THBS1, SCD, S100PBP, PRELID3A, IGFBP5, ZBTB20, UBE3A, ZNF181, GTF2E2, ASXL1, CELF1, CAVIN1, HMG20A, PGK1, WDR26, GABPB1, ARK2N,
CEP85, CCDC6, SEPTIN9, CDK2, OTUD4, MSL2, WDR59, SKI, SAMD8, PTPRG, APPBP2, MED1, HIPK1, ZC3H12C, NKTR, ALG2, ITPRIPL2, METTL16, TNRC6C, NETO2, HDGF, CMTM6, USP53, METTL9, FBXL5,
MTPN, CACNB2, ATP2A2, HPS5, RECK, ZNF207, TGIF2-RAB5IF, PEF1, WDR43, MVP, ZNF516, USP32, KCTD20, LHFPL6, CDC42EP3, ANKRD40, MECOM, TIMP3, LRATD2, RICTOR, NUDT12, ELAVL2, HNRNPR, NIPA1, GNA13,
CRLF3, SENP5, UFM1, CBLL1, SLC1A2, PEX13, FKRP, TM4SF1, KDM3A, SGK1, TMF1, FLT1, ZNF136, ATP8A1, SLC30A1, LGR4, MIMS1, USP14, HCCS, RHBDL3, LPCAT1, KDM3B, FUBP1, ZNF264, ADAM10,
AP3D1, ORC2, GRK2, MAGEH1, TAF1, DMAC1, FBRS, PIP5K1A, TENT5C, YTHDF2, AC009879.3, CIAO1, APLP2, BRD4, SERINC3, SYT11, ENTPD7, NIN, OXSR1, SCOC, DICER1, COX7A2L, EHD3, ATRNL1, PAPOLG,
DCUN1D3, ADAR, SRP72, CTSZ, KLHL8, IGF2BP2, ITPRID2, CD59, SYNDIG1, VCAN, NET1, RPS6KA3, XPO7, VMA21, SLC35D1, MARK3, MAP4K5, TNFAIP3, PELI1, RBM47, PHF2, CCND2, SLC35F2, STAU1, CECR2,
ARRDC3, AEBP2, DEDD, SUCLA2, UBE2K, CLN6, DCAF4, OSBPL8, ATG9A, LRRC8A, F11R, BTRC, MINDY2, TNPO1, FOXA1, SPRY4, RORA, GRHL2, SPAG9, ANKRD50, RSRP1, SEMA6A, PGRMC2, RPS10-NUDT3, IGF2,
ZFYVE21, MYO5A, PCSK1, ASAP2, SYBU, GOLT1B, ALCAM, CUL2, SLC12A2, RBM20, PURA, MRPL19, PTPRB, DAG1, EGR1, PDE3B, BPNT2, PARP2, DLG2, NEGR1, TOR1A, KBTBD6, NTRK2, TRIM36, AMD1,
NAP1L2, RCOR1, ATP6AP2, RNF4, HOXC9, DHTKD1, MAML1, LRRFIP1, CCL2, TGFBR1, DDX11, SYNJ2, ZNF148, COG3, PPM1K, TYW3, XPOT, HSP90AA1, KPNA6, BCLAF1, MSANTD4, URB1, FOXP1, FSD1L, MDFIC,
MAGEA4, PAQR3, WDR1, SNX30, H2AZ2, GATA6, DNAJC13, MED7, MBTPS2, USP22, SEL1L, TMTC2, THRB, CTNNA1, SOCS6, PYGB, TSPYL4, FZD5, REST, MKNK2, ADAM9, SNAP29, PRKAB1, GLCE, PRKAR1A,
UGGT1, SLC36A4, SEC61A1, POLL, MBNL1, ARHGAP42, RAI1, SUGT1, PTPRT, ARL5B, ADAM22, MEX3A, GTPBP4, SHC1, NEK6, HSDL1, NXPH4, ATP11C, ACKR3, ZNF275, SLC25A32, FAM107B, GRB10, ARNT2, ZMYND11,
TMEM209, ZNF627, GABRA1, ALG13, ERLIN2, TPPP, HMGCS1, DAZAP2, PDZD8, ALKBH5, SYT4, ZNF462, DUSP18, SMIM7, LAMTOR3, MAP2, MAN1C1, CCDC68, SYNCRIP, PRKAR2A, STOX2, ABL1, FUBP3, MYT1L, HGSNAT,
ANKRD52, MORC3, UBXN7, RPRD1A, KLF9, ARF3, NCAPH2, DENR, USP9X, CD47, SH3BGRL, SLC16A10, MDM4, SLC7A6, STARD7, PTPN11, ATRN, MCAM, YKT6, GLO1, NRP2, PRKDC, SLC25A17, TTC33, MAP4,
PTPN20, P2RY1, TRIM13, ERMP1, PRKAB2, CLCN5, HACD3, CMTM7, E2F4, DPYD, KMT2C, SMAD2, CEP78, EPAS1, PPIL2, SPRYD3, PLAG1, HOXA5, HTATSF1, TFAP2C, PERP, REEP5, CLPX, DHX40, NR6A1,
HPS4, SLC25A12, BIRC5, RALGPS2, GOLM2, GREB1L, SYPL1, STEAP1B, LARP4, DYRK2, RDH10, FAM234B, CDH1, ARF6, HS2ST1, SLC17A5, CDR2, NAP1L3, LNPK, EEF2K, ATXN7L1, SLC7A11, FBXO11, MTMR9, ARFGEF3,
DGKQ, RNF145, RNFT1, AGFG1, PNMA1, LETM1, PNMA2, ZFAND5, DCTN3, ZNF317, RND3, PWWP2A, ZCCHC14, EXOC8, SLC20A2, PTGES3, HNRNPH3, FOXK1, SCP2, WDR37, SETBP1, AL591806.2, XRN1, RFX7, PDS5A,
ZNF24, TRA2B, WTAP, GSN, ETNK1, RAB5IF, GATAD2B, TP53INP1, ZDHHC7, PITPNA, TAF9B, DNAJC6, AC132217.2, TCF4, MECP2, FLCN, YTHDF1, RAB8B, TTC28, ZEB1, ANLN, ACP1, YTHDC1, FMR1, GDA,
TMEM248, MAP1B, QKI, SPCS3, ILF3, MN1, CACNA2D1, CD274, GPD1L, ARL6IP1, MYO9A, ADARB1, YWHAQ, DCUN1D4, KCTD10, CEP170, NPTX1, FBXL20, GRSF1, CADM1, DIO2, EPDR1, CNEP1R1, ANKFY1, NEMP1,
ZBED4, KIAA1549L, MNX1, MGAT4A, PLXNA3, UBAP1, OXR1, SEC63, UBE2D1, MSN, G3BP1, FBXW2, TNFAIP8, GJA1, TTC39C, MIGA1, TMTC3, PRLR, RAVER2, ATP13A3, FRAS1, PCOLCE2, TFAP2A, GBE1, ATP2B3,
TBL1XR1, ARCN1, ZEB2, CMTM4, CDC42BPB, CD69, KEAP1, VPS13C, SDHD, ARL5A, CFAP97, UBE2Z, UBE4B, CTNNB1, DNAJB9, ALPP, ZNF804A, SRPK2, RIDA, SPATS2, PRRT2, TPM3, PCDH8, KDELR2, SMUG1,
BMAL1, TOGARAM1, ZCCHC2, ITGB8, RFTN1, PTCH1, FBXO28, HECTD1, DEPDC1B, COPRS, CLN8, PANK1, PSME4, VLDLR, IDS, TMEM129, TGIF2, CNOT6L, SH3BP5, PPM1A, SESN2, CHPT1, GNG10, ABHD10, CLDND1,
LYSMD3, FBXL16, MKLN1, DPY19L3, CDK13, ABL2, KDR, MAP3K7, ADD3, ARIH2, YWHAZ, PLEKHB2, EI24, CDV3, HEPACAM, TULP4, SH3KBP1, DCAF7, PRKCA, TCF12, AKAP5, TXLNG, RIMOC1, PNISR, ENAH,
VPS37A, BRI3BP, CLASP2, ATG2B, CPSF4, CYB5R5, SQSTM1, CRIP2, BACH1, PMAIP1, ZNF518A, FBXL19, PAQR5, RNMT, ARHGAP24, SP1, CNNM3, LPP, POGK, NADK2, ADO, NUP58, NOS1AP, TMX4, KMT2A,
GSPT2, MATR3, SRSF7, TMED10, LMTK2, FOXC1, USP7, DDX6, VTA1, ERGIC2, ZNFX1, SERINC1, ROR2, NCOA2, LUC7L3, PCBP1, MAP3K3, LRPPRC, ARF4, RNF11, TGFBR3, PIAS3, TMEM245, LBR, SELENOI,
RTCA, HTR2A, VOPP1, KRT10, FAM199X, SOBP, SLC6A9, PABPC4, PPP1R2, BOD1L1, MYSM1, CEMIP, CCSER2, ATP6V1A, IPO5, MITF, KLF6, STK38, CTXN1, EDEM1, NAA60, ARL4A, SMNDC1, MPZL1, PDK4,
INSR, SLC7A2, ASB7, VCF1, CPEB4, PHC3, RPA2, TSPAN18, ZNF695, CPSF6, MET, FAM8A1, TNFRSF10D, NAA15, MTX3, EPM2AIP1, AIRIM, C6orf120, DBI, PITPNM2, AC012213.5, EPB41L3, CAMK2G, CDK6, ACSL3,
TMEM192, ADRB1, DDOST, FUT9, DLAT, ZNF566, CHSY1, SEC11A, SFXN1, PGRMC1, SACM1L, MBOAT2, YPEL5, BRD1, RB1CC1, PAFAH1B2, RMND5A, CHM, YY1, MAP3K20, DNMBP, SIK1, DTX4, NSUN2, ACTG1,
TRIP11, CORO1C, PRKCE, CDCA8, ADNP, CXCL5, TBC1D9, EIF1B, SLC4A1AP, DSC2, B4GALT6, SNX22, DARS1, SH3PXD2A, KATNAL1, NME1, PRKCB, NXPE3, MSH2, TBX5, MMS22L, SLC25A46, DNAJB14, BICD2, MAGI2,
WARS1, HSPD1, PTPN2, SCAF11, KIF18B, DTWD2, PGM2L1, REV1, TOMM20, DYNLL2, ATP6V1G1, OGT, SURF4, FAM13B, TNKS, EML4, SYTL5, ZNF91, NCOA3, NAP1L1, SGTA, PLA2G12A, SLC39A10, FAF2, ETS1,
EPN1, CCSAP, GAN, MRPL44, UBXN4, CPD, DUSP3, TMEM230, LTBP1, OPA3, SDC2, NPNT, ADAM19, CDC42, RABL6, STX12, LAPTM4B, MIER1, WSB2, PACS1, USP25, OCIAD1, CELSR1, C17orf75, HNRNPAB,
JAG1, DUT, ELK3, JMJD1C, ZNF521, ULK2, ZNF644, WDR44, LMAN2L, SLC16A3, TUBGCP3, DCLK1, RPE, SHTN1, SLC20A1, RAB3GAP1, SUCLG2, HNRNPF, ST13, SPATA20, FAM24B, ZNF367, IRS2, RASSF8, SYNGR2,
PATL1, MME, NR3C1, EGFR, BBS10, ATP1B1, NOC2L, ARPC1A, ARPP21, PRKD3, FBXO3, AC118553.2, RPS20, HNRNPC, NHLRC3, TTLL11, NUP50, DENND4B, PPP2CB, ATP5MC1, AC106886.5, CDCA7, POM121C, ERO1A, ELK4,
WAPL, PBK, SMARCA2, QSER1, SMARCE1, KDM5A, WNT5A, BSG, CYP1B1, OSBPL1A, FAM169A, FZD3, NREP, KCNS1, ASAP1, CEBPG, AP3S1, CAVIN2, CDC42SE2, PSEN1, SMARCD1, PPP2CA, TMOD3, IBA57, SLC26A2,
TM2D3, IPCEF1, ENHO, STX16, CYB561, CANX, AP2B1, DDX5, RAB5A, JOSD1, VPS26B, MAN1A1, HIP1R, DESI2, ZDHHC17, GRPEL2, CALU, ENPP5, MZT1, CD55, ZBTB18, CREG2, VPS37D, TRHDE, PAM,
CMPK1, PEG10, PHLPP2, DNAJC25-GNG10, GPHN, CSNK1A1, TARDBP, MARCHF6, CLTC, AHNAK, TIAL1, PRKCI, STRN, ZNF697, PSMD3, JRKL, UNC13A, ZBTB39, PAFAH1B1, CREBRF, IL1RAP, TMEM181, TRIM25, EIF4EBP2, GORASP1,
ARHGEF18, CDC50B, RCAN2, POLR1D, TAGAP, SLC29A2, FNBP1, CEP15, ZNF217, KIAA0408, PDE2A, RYBP, ABCB8, SLC25A44, NR5A2, VMP1, MAPK1, ARFGEF2, NCOA6, MMP16, FHIP2A, YWHAG, PRSS23, SLC35F5, SCN1A,
MAP1LC3B2, FGFR1, TXNL1, FNIP1, B4GALT5, IGFBP1, KLHL28, RAC1, MAP9, FNDC3B, LUZP1, ERC1, HMGB1, TFPI, ATP1B3, ITGAV, DPF2, MKRN3, ZNF200, CDS2, RABGAP1, RB1, FMNL2, LDB3, RELN,
SDC4, ZNF512B, JUND, RPL7L1, RHOBTB3, SPRED2, SGCB, LANCL1, TSC22D2, G3BP2, SH3BP4, EZH2, MSANTD3-TMEFF1, FUS, GLS, UBE2G2, RBMX, PEAK1, HYCC1, CCNT2, RSBN1, SDE2, NUDT21, KPNA4, TATDN2,
C5orf24, MAP2K4, GFOD1, NCALD, NELFCD, FOXO1, GALNT10, S100P, MPDZ, MAL2, GNA12, LRRC8B, NKIRAS1, SFT2D2, BAG5, DNAJB6, SLC12A5, TSLIG3B, MRPS25, DUSP1, ZCCHC24, ATOSA, NCOA7, ELOVL5, PUM1,
UHRF1, YAP1, CDKN3, DSTYK, ODC1, S1PR2, VPS26C, HS6ST1, HDHD2, ALDH1A3, SON, AK2, GPRASP1, KLHL15, NASP, RBMS1, SMC2, GABRB3, SEH1L, CDK2AP2, CBX1, VKORC1L1, USP47, ARHGAP23, SP140L,
TRMT112, IRF2BPL, VPS13B, CNBP, PBX1, CABLES1, ZNF592, CAMK1D, TDG, RHEB, DDIT4L, CASQ2, PPP4R2, CAMK2D, ZNF770, ZDHHC22, CDCP1, SNRPN, SUZ12, SP140, KCNC2, ELMOD1, CAND1, PPM1B, XPO4,
STXBP1, TMEM60, TCEAL4, CEP85L, AHI1, TOMM70, SOS2, KLHDC10, IGF2BP1, PBX3, WNK1, PPP1R12A, KLF3, PRKAR2B, NUDT16, SVIP, RBM26, AMFR, GOSR1, API5, RELL1, ABCC5, APBB2, TGFBR2, PLEKHB1,
CPS1, UBTD2, FMN2, NT5DC3, MARVELD2, RMP64, CDC50A, GATM, ZMYND8, PPFIBP1, MPZL2, SERPINE1, ARHGAP5, SETD5, ISG20L2, SLC71A1, KANK2, LDB2, H3-5, TFRC, ITCH, CACNA1I, DCBLD2, DNAAF5, SLC25A13,
ZNF398, TPM1, HEG1, POFUT1, BRMS1L, ZC3H4, DCUN1D1, CHD9, MED13L, FRS2, CCNL2, STK38L, PLEKHA2, JPH1, SLC25A29, E2F5, HMGXB4, KIF1C, ZBTB24, CYCS, NUAK1, TRIM52, PAG1, SNX18, DHX33,
UGT8, LATS2, PALM2AKAP2, RASA2, OTUD3, TNRC6A, RANBP9, NABP1, SF3B1, NAMPT, ATPAF1, MYZAP, MAP7D1, ARHGEF7, DNAJA1, NCK1, PROM2, AZIN1, TANC2, SNRK, RASSF3, MIB1, VAMP7, AFG2A, AP5B1,
COLGALT1, HECA, OAT, COX11, MRFAP1L1, PHYHIPL, SARAF, TBR1, MARCHF5, BCL9, NBEAL1, ATP7B, TRAM2, CCDC88A, EIF5, PHLPP1, PEBP1, PTEN, PRPSAP1, MEGF9, PCNX1, PDCD4, SLC16A1, RAD21, CPSF7,
TPTEP2-CSNK1E, AC107871.1, TET3, WWC2, GMFB
